Organism: Candida tropicalis MYA-3404
Source: Gene Ontology annotations
Aspect: biological process
Evidence codes: IEA electronic annotation

Genes annotated directly (3):
- CTRG_02511 (bifunctional choline kinase/ethanolamine kinase): acts upstream of or within, IEA
- CTRG_04862 (uncharacterized protein): acts upstream of or within, IEA
- LPT1 (lysophospholipid acyltransferase): acts upstream of or within, IEA

Further genes annotated to more specific terms (33):
CTRG_05775, PSD2, SPT14, GPI1, PIKA, CTRG_00131, SMP3, CTRG_05556, CTRG_02963, CTRG_02830, CTRG_01915, CHO1, CTRG_04730, CTRG_06112, GPI19, VPS34, STT4, CTRG_00683, SEC14, ECM39, PSD1, ARV1, CTRG_00151, INP51, GPI2,
PEL1, CTRG_05289, GWT1, ALG9, CTRG_06238, CTRG_05003, CTRG_03300, MCD4

GO term: glycerophospholipid biosynthetic process
The chemical reactions and pathways resulting in the formation of glycerophospholipids, any derivative of glycerophosphate that contains at least one O-acyl, O-alkyl, or O-alkenyl group attached to the glycerol residue.
Identifier: GO:0046474
Synonyms: glycerophospholipid anabolism; glycerophospholipid biosynthesis; glycerophospholipid formation; glycerophospholipid synthesis; phosphoglyceride biosynthesis; phosphoglyceride biosynthetic process
Parent terms: is a glycerophospholipid metabolic process; is a phospholipid biosynthetic process; is a glycerolipid biosynthetic process
Child terms with annotated genes: GPI anchor biosynthetic process (17); phosphatidylethanolamine biosynthetic process (4); phosphatidylglycerol biosynthetic process (1); phosphatidylcholine biosynthetic process (4); phosphatidylserine biosynthetic process (3); phosphatidylinositol biosynthetic process (2); phosphatidylinositol phosphate biosynthetic process (8)
